Camellia brevistyla: curated Gene Ontology annotations
Source: UniProt-GOA
Evidence codes: IDA direct assay

sesquiterpene biosynthetic process (biological process, GO:0051762)
- TPS1 (Hedycaryol synthase): involved in, IDA PMID:26744017

sesquiterpene synthase activity (molecular function, GO:0010334)
- TPS1: enables, IDA PMID:26744017
